Haliotis fulgens: curated Gene Ontology annotations
Source: UniProt-GOA
Evidence codes: ISS sequence or structural similarity

single fertilization (biological process, GO:0007338)
- Q01381 (Egg-lysin): involved in, ISS

acrosomal lumen (cellular component, GO:0043160)
- Q01381: located in, ISS
